him-1 (Structural maintenance of chromosomes protein 1)
Caenorhabditis elegans, ChIP-Atlas target genes

Method: ChIP-seq peaks within 1 kb of the transcription start site, averaged over public experiments; at most 1,000 genes are listed

Genes ranked by mean peak score (1000):
C26H9A.3, K08D8.6, K08D8.1, Y51B9A.5, frm-5.2, Y62E10A.3, Y80D4G.2, clec-9, Y57G11C.8, trf-2, sre-47, ZK1053.2, Y62H9A.7, fbxa-75, Y8A9A.2, M01G12.10, Y23H5B.3, snf-7, ins-39, R12A1.3, clc-23, ZK1248.17, H41C03.3, rfc-4, eef-1A.1,
cdc-48.1, C06A1.6, rpl-3, rpl-35, rpl-15, K11H12.8, K11H12.1, ska-3, rps-12, mog-4, F39E9.14, T27A8.7, egg-5, srh-246, rpl-18A, cyc-2.1, Y17G9B.5, C53C11.4, rps-3A, ifet-1, clec-223, eelo-2, ins-13, pck-2, Y1A5A.1,
C36E8.6, cox-5A, srt-28, C24B9.3, set-21, rpl-7A, K08F11.1, rpl-12, lin-54, cdk-14, cmtr-1, rps-28, Y41D4B.4, M02F4.2, rgs-8.2, fbxb-58, elk-2, Y47H10A.4, sec-61.G, F32D8.7, F32D8.13, chmp-7, iff-2, F54C9.14, snr-4,
asp-19, tasp-1, rnf-113, K01G5.10, T24D8.6, rps-19, hsr-9, wrt-5, pcn-1, set-16, drr-2, puf-9, atat-2, rpa-2, tomm-20, vig-1, T13G4.4, mrpl-28, C55C3.8, cct-8, Y55F3AR.2, sco-1, C01F1.6, rpl-11.2, rps-15,
F36A2.9, sri-5, rsr-1, wip-1, larp-1, ttc-7, ddp-1, R03H10.2, smu-1, rml-4, rps-20, ekl-4, F44E5.4, Y61B8B.3, eif-3.C, mrck-1, W09C5.12, pafo-1, age-1, pdhk-2, Y53C12A.6, wee-1.3, Y53C12A.11, fust-1, eef-1G,
ctf-4, thoc-7, rpl-29, B0513.4, tra-3, dld-1, nspg-9, cnk-1, tba-1, cox-5B, dnj-9, Y57G11C.1130, fbxa-221, klp-6, egl-30, C53H9.4, C04A2.15, mig-5, cct-1, phm-2, eef-2, clsp-1, rpn-3, hsp-110, top-2,
npp-3, gmps-1, cap-2, mrps-7, Y57G11C.3, dnj-13, F54D5.9, srpa-68, srh-16, hsp-1, clec-196, pkhm-2, C14A11.9, spcs-3, K12H4.5, K12H4.3, hat-1, M03C11.3, F17E5.2, his-37, C50F4.6, C04A11.5, C55A6.7, ZC204.13, T13C5.6,
C14F11.7, tag-340, nhl-2, cept-2, rpl-22, ify-1, sly-1, sip-1, ntl-11, rbc-2, ndua-8, Y54F10AM.15, Y41E3.13, bag-1, malt-1, ceh-38, tag-65, ccz-1, F48A11.4, rps-16, mut-15, fib-1, C34C12.8, lin-9, agt-2,
F09E5.3, T10B5.3, set-26, tsr-2, B0511.11, gst-27, gst-26, Y105E8A.14, Y105C5A.1272, Y105C5A.1268, F02C12.3, C24H12.4, smr-1, cbp-1, F08G2.5, wapl-1, htz-1, rgs-8.1, set-4, F40E3.3, mcrs-1, atp-1, hsp-90, C47E8.4, C47E8.11,
dnsn-1, wdr-46, ucr-2.2, F59A6.11, trap-3, sec-61.B, rpb-11, W01G7.4, F35A5.8, gpap-1, scpr-1, lam-1, icd-2, W03F8.4, rps-15A, polh-1, vps-22, btf-1, C27F2.9, C27C12.4, C27C12.1, C04C11.25, hsp-60, Y22D7AL.10, Y48C3A.20,
ZC506.1, rps-4, Y43B11AR.3, lig-4, akap-17A, clk-2, C07H6.2, ppm-1.A, mek-5, haf-9, C37A2.8, vps-39, C36E6.2, serp-1.1, nra-2, lin-53, pro-1, nlp-4, F59C6.18, epg-7, fbxl-2, hst-2, W04C9.6, W04C9.2, rps-27,
picd-1, hpr-17, F32A11.1, rpl-38, pqn-51, K11D12.14, brc-1, R11.4, syx-5, F55A11.1, rps-23, dpm-3, rpt-2, aps-1, swp-1, sec-15, rpl-23, C28G1.2, tos-1, pabp-2, marc-3, vps-72, C17E4.11, mrpl-55, B0205.9,
cox-6B, nduc-2, Y71H2AM.20, vha-8, cdk-5, C17H12.2, spe-15, spas-1, mdt-19, apb-1, rab-18, par-2, kbp-4, gcy-33, cpr-9, szy-20, C18E9.5, imb-3, W02D3.4, W02D3.13, wdr-83, attf-2, F09G2.2, rsl-24D1, H35B03.2,
sec-3, mans-3, Y39E4B.6, rps-24, hex-3, fbxb-85, tmie-1, wve-1, col-181, R06C1.4, cpt-2, C08F8.9, mrps-16, ilcr-2, tim-1, Y75B8A.23, hsp-12.3, F38E11.9, mev-1, T07C4.12, mrps-21, jmjd-1.2, F29B9.11, sec-24.1, ets-5,
rpl-28, mrpl-49, zfyv-19, Y87G2A.18, Y87G2A.1, eef-1A.2, Y25C1A.8, syf-2, K04G7.1, C01C4.3, ndk-1, cert-1, cpf-2, citk-1, crh-1, sar-1, cyn-10, nhr-47, dnj-19, W04C9.4, dbt-1, ftt-2, Y50D4C.5, spn-4, spe-39,
vps-32.1, icd-1, ced-9, C56C10.7, mif-3, F13G3.10, haf-3, F57A10.2, zip-4, nol-58, twk-5, egas-1, eel-1, hsp-3, C15H9.5, rsp-4, ndx-6, ndab-2, mfsd-13.1, imb-1, mrpl-12, Y39A1A.22, Y39A1A.21, Y39A1A.20, vps-4,
M70.5, hmgs-1, col-85, F25B4.4, asb-2, trap-2, ile-2, rpl-14, F25H9.7, ppcd-1, pde-12, cnnm-2, R04E5.9, ztf-7, misc-1, B0432.10, mec-6, prp-19, emb-1, K10D2.5, F26F2.7, C14B9.3, tba-7, hrpu-2, eif-3.B,
rpl-37A, bop-1, hrpa-1, cdc-6, acin-1, wht-3, rpl-41.2, rpl-41.1, lin-46, har-1, gnrr-1, R186.8, R186.3, atp-2, C34E10.12, C34E10.10, Y54G11A.2, K07D4.2, vps-51, lin-35, klp-18, cogc-2, F10E9.7, F10E9.5, F10E9.4,
pcyt-2.1, spcs-2, mrg-1, unc-58, rpsa-1, rbg-3, B0393.8, sti-1, rpl-13A, lias-1, tba-2, C47B2.2, tif-1A, B0284.3, urm-1, taf-11.3, pfd-1, F01G4.6, hrpf-2, bli-6, ubq-2, frg-1, ZK1010.2, pash-1, C17H11.4,
rbd-1, T23F6.3, spc-1, hsp-16.49, hsp-16.11, cyc-1, uggt-1, nrde-2, mtm-3, atad-3, rme-4, zfp-3, hsp-16.1, natc-1, dnj-22, F01F1.3, F01F1.15, F01F1.11, F55C5.17, cct-5, atf-7, Y43F4A.4, F25F2.1, mppb-1, fem-3,
pinn-1, rae-1, sor-3, bet-2, umps-1, dnj-11, F38A5.2, smgl-2, gcn-1, Y37E11AM.2, T23G11.11, T23G11.1, mdt-6, Y57E12AL.6, Y57E12AL.1, Y94H6A.3, fdx-2, ubc-7, fbxa-90, efl-1, T27A3.8, tyr-5, rocf-1, pqn-71, F55A11.6,
K12H4.6, trm-1, ints-2, nucb-1, T26E3.4, F36A2.7, mrpl-20, sqd-1, crt-1, sec-61.A, rps-18, eef-1B.1, aco-2, npp-12, W02B3.3, T23H2.3, snt-2, rps-29, Y53F4B.9, Y53F4B.11, rpl-6, rcor-1, ahsa-1, C01G10.7, enee-1,
ruvb-2, T22D1.18, vha-12, Y62F5A.12, rpl-5, col-38, twk-48, ran-5, R12C12.6, tag-267, tag-266, str-52, srbc-20, nasp-2, C50B6.3, T26G10.1, orc-1, dhs-11, npp-14, cel-1, col-72, usp-4, F46H5.2, ZK622.4, unc-85,
ztf-3, Y39B6A.43, cls-2, R107.5, epg-8, fkb-6, F31D4.2, lin-7, Y54G11A.9, Y54G11A.17, elof-1, T04D3.8, cox-6A, pri-2, W02D9.2, smvt-1, pcaf-1, T26A8.4, pdtf-1, supr-1, dnj-28, F02E9.5, simr-1, C06A5.3, nfm-1,
gmeb-1, anmt-2, tag-124, E02H1.1, nduf-11, ZK1321.4, T09F3.4, vps-37, pqn-80, pqn-59, rpn-11, set-25, wshc-2, maa-1, C18D11.3, cpt-3, glit-1, dnj-14, hyls-1, hpo-9, F09E5.8, snpc-3.4, rps-10, tmem-39, ife-3,
ech-5, F56B3.11, C26B2.7, B0348.10, ccar-1, H05C05.2, F07H5.13, trpp-9, prel-3, intk-1, C24H11.2, C24H11.1, seip-1, cct-6, alh-9, metl-1, ngat-1, plrg-1, mes-2, lnkn-1, famh-136, ced-5, F01D4.5, ubxn-2, mdh-2,
irld-1, F20H11.4, cdk-11.2, ima-2, rpt-4, prp-8, nfyc-1, bath-42, vps-2, tiar-2, mlc-5, hip-1, clh-5, atp-3, T24H10.1, F27C1.2, C31E10.6, C31E10.5, usp28, C55A6.11, Y73B6BL.29, nhr-141, mbf-1, nse-4, rsp-2,
rsp-1, pen-2, luc-7L3, T28D6.6, sftb-6, C50D2.10, sms-2, arr-1, mdt-26, klp-13, ift-43, fut-3, rde-8, cyn-1, ZC477.3, Y73F8A.26, rpl-21, Y56A3A.7, C14B9.10, smo-1, fau-1, rpl-39, K12C11.7, C26F1.3, ash-2,
nosr-1, kvs-3, sre-23, nhr-142, F44E7.9, hrpk-1, ubc-6, mdt-1.2, aka-1, nhr-1, C55A6.10, C55A6.1, rpl-36A, nuo-1, nbs-1, C09H10.4, dnc-2, pak-2, C45B11.9, C45B11.8, fbxl-4, W05H12.4, D2096.7, C01A2.1, pdl-1,
W09G10.9, F27D4.7, F27D4.4, mix-1, R06F6.12, rif-1.1, F11E6.10, sdha-1, sas-5, piit-1, cul-4, B0205.1, epn-1, wwp-1, swsn-7, lin-66, rcat-1, cdk-7, atx-2, ecps-1, spat-2, mecr-2, chst-1, C41C4.9, czw-1,
F20D12.12, ubql-1, pdi-3, gcn-2, Y81G3A.1, grld-1, cox-6C, rde-4, lem-4, cox-14, Y70G10A.4, Y55F3BR.11, npp-8, npp-18, usp-39, nep-18, C52G5.2, nola-3, mics-1, lpd-9, erh-1, romo-1, sld-2, larp-5, Y4C6B.3,
C09B9.7, slc-17.6, rpl-35A, nmt-1, farl-11, syf-3, snx-17, F10E7.5, teg-1, nars-1, mcm-10, abcf-2, T27E9.2, smg-8, fbxo-11.2, dpy-23, F13H8.2, Y81B9A.2, F44E7.4, cyn-3, Y41D4A.6, Y41D4A.4, R04F11.5, R04F11.2, T07F10.3,
vps-60, F41E6.15, mcm-4, Y39G10AR.32, rpl-9, lpd-7, ZK795.3, ZK795.2, tmem-107, rps-26, pcrg-1, grl-26, cup-14, ndub-8, E04F6.6, ttc-37, spk-1, rheb-1, B0464.9, rde-2, pfd-6, T02E1.2, npp-19, lem-2, clu-1,
prp-40, orc-5, cyb-1, trm-2A, snr-6, Y49E10.16, vbh-1, mrpl-17, nas-10, ess-2, F42H10.2, mekk-3, kin-29, egl-17, ntl-2.1, mdf-2, cct-7, nduv-3, T10B5.4, snr-3, rsp-5, W01D2.3, tin-9.1, gei-4, uba-2,
rbm-25, W04D2.4, T28H10.1, F56A8.3, swsn-6, perm-3, vha-1, sqv-3, lron-10, hpr-9, myrf-2, hmg-6, Y105C5A.1, kup-1, pold-1, atfs-1, dnj-10, cpz-1, pir-2, nlp-12, emr-1, F53A3.7, mrps-28, dnc-3, cpsf-1,
unc-108, rps-27A, ddx-17, aip-1, tmed-10, gldi-8, unc-16, ZK1098.12, W07G1.1, try-3, best-9, edc-4, gex-3, Y65A5A.2, rps-11, ppm-2, let-70, klc-1, atg-7, gcna-1, eftu-2, ppfr-1, pph-5, T28B8.1, C07H6.9,
sap-140, zip-2, ppm-1.G, nep-26, mdt-22, dagl-2, clpp-1, alh-11, T17H7.7, immt-1, snrp-3, rps-13, nfx-1, drap-1, tag-281, tag-280, imp-2, enpl-1, tin-9.2, exos-4.1, dli-1, nsf-1, adr-1, timm-17B.1, eas-1,
F53F8.6, F53F8.5, rbr-2, abhd-11.2, nsph-1.2, arrd-19, F35F10.1, mlcd-1, T07F12.2, Y54E10A.6, aat-3, slrp-1, Y17G7B.18, K10B3.5, Y18D10A.4, T04G9.6, let-526, rbm-39, nhx-5, erd-2.1, atg-3, nhr-49, myrf-1, T01H3.3, txdc-9,
popl-1, mrps-17, twf-2, nol-56, isy-1, rpb-3, pas-4, zwl-1, rft-2, dot-1.1, sucl-1, rps-21, ints-8, vha-15, rpn-13, let-767, ZK829.7, C49A9.10, nfki-1, C27A2.12, C37C3.9, C37C3.2, C37C3.18, lnp-1, T24B8.3,
sftb-1, R10E4.1, K07C5.3, K07C5.13, C32D5.11, mpk-2, marb-1, lsm-7, dnc-1, F35G2.3, mrpl-45, Y119D3B.12, rpl-18, fipp-1, abcf-3, F42A10.5, gmpr-1, cye-1, Y50D4A.1, Y39G8B.2, F54D10.5, epc-1, algn-5, Y45G5AM.9, Y111B2A.12
